Organism: Mus musculus
Source: miEAA, miRPathDB GO Biological process mature

microRNAs (4):
- mmu-miR-206-3p
- mmu-miR-222-3p
- mmu-miR-27a-5p
- mmu-miR-369-5p

microRNA set: regulation of cell growth
